Organism: Mus musculus
Source: MouseCyc, ConsensusPathDB

Genes (5):
- Akr1a1 (aldo-keto reductase family 1, member A1)
- Gulo (gulonolactone (L-) oxidase)
- Rgn (regucalcin)
- Ugdh (UDP-glucose dehydrogenase)
- Ugp2 (UDP-glucose pyrophosphorylase 2)

Pathway: L-ascorbate biosynthesis VI
